Organism: Rattus norvegicus
Source: Alliance of Genome Resources disease annotations
Evidence codes: IEA electronic annotation

Associated genes (1):
- Ush1c (USH1 protein network component harmonin): implicated via orthology, IEA based on USH1C (Hsa), Ush1c (Mmu)

Disease: autosomal recessive nonsyndromic deafness 18A
An autosomal recessive nonsyndromic deafness that is characterized by prelingual onset with severe to profound, stable hearing loss and has material basis in mutation in the USH1C gene on chromosome 11p15.
Identifier: DOID:0110473
Synonyms: autosomal recessive deafness 18A; AUTOSOMAL RECESSIVE NONSYNDROMIC HEARING LOSS 18A; DFNB18A
Parent terms: is a autosomal recessive nonsyndromic deafness; is a Autosomal Recessive Nonsyndromic Deafness 18
